Organism: Homo sapiens
Source: Human Phenotype Ontology gene annotations

Genes with this phenotype in their diseases (1):
- CEP55 (centrosomal protein 55): multinucleated neurons-anhydramnios-renal dysplasia-cerebellar hypoplasia-hydranencephaly syndrome (OMIM:236500, 3/3)

Phenotype: Multinucleated neuron
Neurons that contain more than one nucleus.
Identifier: HP:4000150
Parent terms: is a Abnormal neuron morphology
